# 17880687-TableS7

Organism: Homo sapiens
Source: Harmonizome dataset GeneSigDB Published Gene Signatures
Set type: PubMedID
Association: gene-PubMedID associations by PubMedID of publication reporting gene signature
Measurement: association by data aggregation

Genes (27):
- SLC2A3 (solute carrier family 2 member 3)
- ATP5PF (ATP synthase peripheral stalk subunit F6)
- RRBP1 (ribosome binding protein 1)
- FBXO41 (F-box protein 41)
- HYCC1 (hyccin PI4KA lipid kinase complex subunit 1)
- HIPK2 (homeodomain interacting protein kinase 2)
- PIP5K1A (phosphatidylinositol-4-phosphate 5-kinase type 1 alpha)
- FRS2 (fibroblast growth factor receptor substrate 2)
- LRRC58 (leucine rich repeat containing 58)
- C21orf91 (chromosome 21 open reading frame 91)
- ARL5B (ARF like GTPase 5B)
- G3BP1 (G3BP stress granule assembly factor 1)
- MALAT1 (metastasis associated lung adenocarcinoma transcript 1)
- ATP6V1C1 (ATPase H+ transporting V1 subunit C1)
- EIF2S3 (eukaryotic translation initiation factor 2 subunit gamma)
- OGFOD1 (2-oxoglutarate and iron dependent oxygenase domain containing 1)
- ZFP91 (ZFP91 zinc finger protein, atypical E3 ubiquitin ligase)
- SLC11A2 (solute carrier family 11 member 2)
- DDX17 (DEAD-box helicase 17)
- CLINT1 (clathrin interactor 1)
- CCND2 (cyclin D2)
- LINC00467 (long independently transcribed non-coding RNA 467)
- ZC3H11A (zinc finger CCCH-type containing 11A)
- UHMK1 (U2AF homology motif kinase 1)
- CTBP2 (C-terminal binding protein 2)
- SLC39A14 (solute carrier family 39 member 14)
- ATP13A3 (ATPase 13A3)

Study: PMID:17880687
Link: http://genesigdb.org/genesigdb/signaturedetail.jsp?signatureId=17880687-TableS7
